Organism: Homo sapiens
Source: CellMarker 2.0
Tissue: Esophagus
Condition: normal

Marker genes (3):
- SCPEP1 (serine carboxypeptidase 1): experiment (PMID 31892341)
- KRT5 (keratin 5): experiment (PMID 31892341)
- ITGA6 (integrin subunit alpha 6): experiment (PMID 31892341)

Cell type: Basal epithelial cell, Esophagus
Cell Ontology: CL:0002327
Papers: scRNA-seq assessment of the human lung, spleen, and esophagus tissue stability after cold preservation. Genome biology 2020 (PMID 31892341)
